Organism: Rattus norvegicus
Source: Rat Genome Database disease ontology annotations
Evidence codes: ISO sequence orthology; ISS sequence or structural similarity

Genes annotated directly (1):
- Yars1 (tyrosyl-tRNA synthetase 1): ISO from CTD; ISO from OMIM; ISO from ClinVar PMID:14606043; 1 more

Disease: Charcot-Marie-Tooth disease dominant intermediate C
A Charcot-Marie-Tooth disease intermediate type that has material basis in heterozygous mutation in the YARS gene on chromosome 1p35.
Identifier: DOID:0110199
Synonyms: autosomal dominant intermediate Charcot-Marie-Tooth disease type C; Charcot-Marie-Tooth neuropathy, dominant intermediate C; CMTDIC; DI-CMTC
Parent terms: is a Charcot-Marie-Tooth disease intermediate type; is a autosomal dominant disease
